Organism: Homo sapiens
Source: miEAA, GO Annotations indirect mature

microRNAs (1):
hsa-let-7i-5p

microRNA set: intermediate mesodermal cell differentiation (GO:0048392)
